Transcription factor: NR1I3 (nuclear receptor subfamily 1 group I member 3)
Species: Homo sapiens
Database: ChEA3 tissue library, lymphatic
Content: genes co-expressed with the factor in samples of this tissue

Co-expressed genes (300):
CATIP, MOGAT3, C5AR2, MGMT, RP11-390F4.2, CTB-50L17.14, SLC51A, TLCD2, A1BG, ASS1P6, FBXO27, PSMD9, TRAPPC5, SLC27A5, DDTL, ATAD3C, CADM1, AP000568.2, FGF21, TTPA, CTC-260F20.3, RPL21P135, NAT8, UQCRQ, RP11-87C12.2,
RP11-255M6.1, MTHFS, WFDC8, HMGB1P39, RBM22P2, BOLA2, IGFBP1, ANKS4B, RP11-809N15.3, ORC6, TLE6, SLC38A3, C2orf80, MTND2P12, CES5A, RP11-208P4.1, RHBG, UQCR11, STAP2, FN3K, CTD-2550O8.5, DEGS2, RNASEK-C17orf49, FSCN3, MTND4P30,
RP13-93L13.2, NDUFA3, RP11-486A14.1, PSENEN, CTH, GPR12, RP11-2J18.1, SLCO1A2, CFAP107, IAPP, SERF2, CACNG2, AGXT, HNRNPA1P46, AC019109.1, APOA5, HDHD3, PTMAP2, NDUFS6, RP11-344H11.5, RP1-182O16.1, SPRYD4, AFMID, HSP90AB6P, APOC3,
NPM1P8, NACA4P, DGCR6, CAMK2N2, SLC13A3, RPS6P20, RPS15AP25, MAGIX, HMGB3P11, HMGB1P12, HGFAC, CNNM2, RPLP1P11, RP11-1099M24.7, RP11-691N7.6, RP3-476K8.4, ANGPTL8, CTD-2122P11.1, MRPS17, PLIN5, PRODH, PIN4P1, ONECUT1, C8G, AC012454.4,
RP4-775C13.1, RPL39L, H2AJ, HINT2, PTCD1, ZNF90, PLPPR1, NDUFB2, H3-5, CARM1LP, NDUFA7, BAAT, COX5A, SEPTIN7P7, HNRNPKP3, DCXR, GFRAL, RPL10P1, CNDP1, HSPD1P1, ACTG1P9, AGA, AL928654.7, RP11-49K24.6, GOLT1A,
RP5-837J1.1, RP1-102G20.2, CHCHD1, RP11-543E8.2, CYP21A2, TMEM208, C3P1, GOLGA6L1, BLOC1S1, RP11-666O2.5, RPS23P7, PABPC3, AC073551.1, RP11-820K3.2, DHODH, RP11-7F17.1, OPHN1, RP3-510O8.3, UROC1, DNAJC17, AS3MT, PDGFA, AL354828.1, RP11-44M6.3, CYP2B6,
LCN12, FAM133DP, C4BPB, KRT87P, MRPS33, NDUFAB1, RP11-804H8.5, RP4-570O12.2, APOC2, IFT20, LIN28A, CHCHD10, ELOB, TMEM160, UQCC5, RP11-566K19.12, PCDHGA10, ORM2, ATG10, MASP2, MPST, CYP8B1, AC007325.2, RP5-836E8.1, MRPL57,
CNPY2, STARD10, IGHVII-30-43, CDHR4, FUOM, FXYD2, RP11-270M14.1, LRAT, AC005795.1, OCIAD2, MOG, LRRC69, TCEA1P3, RSPH9, REEP6, IFT22, BSND, RP11-512F24.1, SRRM4, ZNF414, UBXN11, LRRC37A7P, RPL5P8, KGD4, RP3-417G15.1,
CYP4F3, NEUROD1, RP11-123M21.2, RPL21P75, AC068533.7, POLR2L, UBBP3, CRYAA, NDUFB6, CTC-661I16.2, ADSS1, LDHBP1, NRTN, RP11-864N7.2, TMCO5B, RGN, CYP19A1, PTRHD1, HSPD1P8, RPS4XP20, CH507-152C13.3, MRPL2, RAD9A, EIF5AP2, GS1-393G12.13,
AC073065.3, ALKBH7, HSD17B10, POU5F1B, VPS35P1, ACTBP2, ACTBL2, APOOL, SCAND1, PRAMEF4, PAX2, CHST5, APOC4, RP11-302B13.1, SLC26A3, PCSK9, RP11-405A12.1, H2AC25, PCMTD1P2, MPLKIP, APOA2, RPSAP25, TRIM60, RP11-229P13.2, MOS,
RPS19, CFAP97D1, BPIFA2, NPM1P43, RP11-310N16.1, ITIH3, AC005363.9, BNIP3P37, TESC, ANAPC11, CNTD1, NUCKS1P1, SLC22A31, PET100, AC092638.2, SLC7A9, TBC1D24, ZFAND6P1, CA5A, UNC93A, TKFC, RPSAP28, RP11-106M7.4, GOT1, MRPL41,
HGD, DNAJC22, FAHD2A, AC092569.2, RP11-473P24.2, BEND2, RP11-359H3.1, AC005077.14, RP11-343B5.1, RPL21P66, RBMX2P3, AGPS-DT, RP3-499B10.3, RPL36A-HNRNPH2, HSPA4L, SLC1A2, DUSP23, CMB9-22P13.1, RPS8P6, F11, RP11-339B9.1, CKMT1B, ASS1, CES1P1, MFSD2A
